Transcription factor: mab-3 (Protein male abnormal 3)
Organism: Caenorhabditis elegans
Source: TF2DNA, genes with a predicted binding site upstream (part 3 of 4)

Predicted targets, continued:
lotr-1, lov-1, lpd-3, lpd-8, lpd-9, lpr-1, lpr-2, lpr-4, lpr-6, lrk-1, lro-1, lron-12, lron-14, lron-15, lron-2, lron-3, lron-5, lron-6, lron-9, lrpc-1, lrpr-1, lrr-1, lrx-1, lsm-1, lsm-3,
lsm-5, lsm-8, lst-4, lsy-12, lsy-22, lsy-27, ltah-1.1, ltd-1, luc-7L3, lurp-3, lurp-4, lury-1, lys-10, lys-2, lys-3, lys-4, lys-5, lys-7, lys-9, lyst-1, M01B2.10, M01B2.12, M01B2.13, M01B2.8, M01D7.1,
M01D7.9, M01E11.1, M01E5.2, M01E5.3, M01E5.4, M01F1.4, M01F1.8, M01G12.14, M01G12.7, M01G12.9, M01G4.1, M01G5.1, M01H9.3, M02B1.3, M02B1.4, M02B7.2, M02B7.7, M02D8.2, M02D8.5, M02E1.1, M02F4.1, M02F4.2, M02F4.3, M03A1.3, M03B6.1,
M03B6.3, M03C11.1, M03D4.4, M03E7.1, M03E7.2, M03E7.3, M03F4.4, M03F8.5, M03F8.7, M04B2.4, M04B2.7, M04C3.2, M04C3.5, M04C9.4, M04D5.1, M04D5.3, M04D5.4, M04D8.4, M04D8.5, M04F3.4, M04F3.5, M04G7.2, M05B5.1, M05B5.3, M05B5.7,
M05D6.1, M05D6.2, M05D6.3, M05D6.5, M05D6.8, M05D6.9, M106.7, M110.9, M117.3, M117.4, M142.5, M142.8, M151.2, M151.7, M162.15, M162.7, M163.1, M163.10, M163.11, M163.5, M163.6, M163.7, M163.8, M176.11, M176.4,
M18.3, M18.6, M195.2, M199.134, M199.7, M199.8, M199.9, M28.8, M28.9, M57.2, M57.3, M6.11, M60.4, M60.6, M7.12, M7.8, M70.2, M70.5, M88.3, mab-10, mab-20, mab-23, mab-3, mab-31, mab-5,
mab-7, madd-3, madd-4, madf-2, madf-4, madf-6, madf-9, mafr-1, mage-1, magi-1, magu-1, magu-2, magu-3, mai-1, mai-2, mals-1, malt-1, mam-4, mam-8, manf-1, mans-1, mans-2, mans-3, mans-4, maoc-1,
map-2, maph-1.1, maph-1.3, marb-1, marc-1, marc-2, mask-1, math-10, math-11, math-13, math-14, math-18, math-2, math-20, math-24, math-26, math-27, math-31, math-33, math-35, math-38, math-4, math-42, math-44, math-47,
math-48, math-49, math-6, math-9, mau-2, mbk-2, mbl-1, mboa-2, mboa-5, mboa-6, mbr-1, mbug-1, mca-1, mca-2, mca-3, mcat-1, mcd-1, mce-1, mcm-10, mcm-3, mcm-3AP, mcm-5, mcp-1, mcrs-1, mct-3,
mct-5, mctp-1, mcu-1, mdf-1, mdh-1, mdl-1, mdss-1, mdt-1.2, mdt-10, mdt-15, mdt-17, mdt-18, mdt-19, mdt-20, mdt-26, mdt-27, mdt-28, mdt-29, mdt-30, mdt-31, mdt-6, mdt-9, mec-1, mec-18, mec-19,
mec-4, mec-6, mec-7, mec-8, mec-9, mecr-2, med-1, mef-2, meg-3, meg-4, mei-1, mei-2, mek-1, mel-11, mel-26, mel-28, mel-46, melo-1, melo-2, memb-2, memi-1, memi-2, memi-3, memo-1, mes-1,
mes-2, mes-3, mes-6, mesp-1, met-2, metl-17, metl-2, metl-5, mev-1, mex-1, mex-3, mex-5, mex-6, mfap-1, mfb-1, mff-1, mfsc-1, mfsd-11, mfsd-12, mfsd-13.2, mfsd-6, mfsd-8.1, mfsd-8.2, mfsd-8.4, mfsd-8.5,
mgl-1, mib-1, mics-1, mif-1, mif-3, mig-1, mig-13, mig-15, mig-17, mig-18, mig-2, mig-21, mig-22, mig-23, mig-32, mig-39, mig-5, mig-6, mihp-1, mip-2, mir-8199, miro-1, miro-2, mis-12, misc-1,
mkk-4, mks-1, mks-3, mksr-1, mlc-2, mlc-4, mlc-6, mlk-1, mlp-1, mls-2, mlst-8, mlt-10, mlt-11, mlt-7, mltn-1, mltn-11, mltn-4, mltn-6, mltn-7, mltn-8, mmab-1, mmad-1, mmcm-1, mml-1, mms-19,
mnat-1, mnk-1, mnr-1, moag-4, mob-1, mob-2, moc-1, mod-1, mog-1, mog-3, mog-5, mog-7, mom-1, mom-5, mop-25.1, mpc-2, mpdu-1, mppa-1, mppb-1, mppe-1, mps-3, mps-4, mpst-2, mpst-3, mpst-4,
mpst-6, mpz-1, mpz-3, mpz-4, mpz-5, mpz-6, mre-11, mrp-1, mrp-4, mrp-7, mrpl-1, mrpl-12, mrpl-13, mrpl-15, mrpl-16, mrpl-17, mrpl-21, mrpl-22, mrpl-23, mrpl-24, mrpl-28, mrpl-30, mrpl-34, mrpl-35, mrpl-36,
mrpl-37, mrpl-44, mrpl-45, mrpl-47, mrpl-49, mrpl-54, mrpl-58, mrpl-9, mrps-10, mrps-12, mrps-14, mrps-15, mrps-16, mrps-17, mrps-18.C, mrps-2, mrps-22, mrps-23, mrps-24, mrps-25, mrps-26, mrps-27, mrps-30, mrps-31, mrps-33,
mrps-34, mrps-6, mrps-7, mrps-9, mrt-1, msd-4, msh-2, msh-4, msh-5, msh-6, msi-1, msp-10, msp-113, msp-142, msp-19, msp-3, msp-31, msp-32, msp-36, msp-40, msp-45, msp-51, msp-53, msp-55, msp-56,
msp-57, msp-63, msp-65, msp-74, msp-77, msp-78, msp-81, mspn-1, msra-1, msrp-2, msrp-3, msrp-4, msrp-5, msrp-7, mstr-2, mtcl-1, mtd-1, mter-4, mth-1, mthf-1, mtig-1, mtk-1, mtl-2, mtm-1, mtm-10,
mtm-3, mtm-5, mtm-6, mtp-18, mtpn-1, mtx-1, mtx-2, mua-3, mul-1, mup-2, mus-101, mus-81, mut-14, mut-16, mut-7, mvb-12, mvk-1, mxl-1, mxl-2, mxl-3, mxt-1, myo-1, myo-2, myo-5, myo-6,
myrf-1, myrf-2, mys-1, mys-2, mys-4, mzt-1, nac-1, nac-2, nac-3, nadk-1, nanp-1, nap-1, nape-1, nars-1, nas-10, nas-12, nas-14, nas-16, nas-18, nas-2, nas-22, nas-23, nas-24, nas-27, nas-29,
nas-30, nas-31, nas-32, nas-37, nas-38, nas-39, nas-4, nas-5, nas-7, nas-8, nasp-1, natb-1, natc-1, natc-2, natc-3, nath-10, nbet-1, nca-2, ncam-1, ncap-1, ncbp-1, nccd-1, ncl-1, ncs-1, ncs-4,
ncs-5, ncs-7, ncx-1, ncx-10, ncx-2, ncx-4, ncx-5, ncx-8, ndab-1, ndab-2, ndc-80, ndg-4, ndnf-1, ndrr-1, ndua-13, ndua-2, ndua-5, ndua-7, ndub-10, ndub-2, ndub-3, ndub-5, ndub-7, ndub-8, nduc-2,
nduf-11, nduf-2.2, nduf-5, nduf-6, nduf-9, ndx-2, ndx-7, ndx-8, ndx-9, ned-8, nefr-1, neg-1, nekl-2, nekl-3, nekl-4, nemp-1, nemt-1, nep-11, nep-12, nep-13, nep-14, nep-15, nep-16, nep-17, nep-2,
nep-22, nep-23, nep-26, nep-3, nep-5, nep-7, nep-8, nepr-1, neto-1, nex-1, nex-3, nfi-1, nfki-1, nfs-1, nft-1, nfx-1, nfyc-1, ngn-1, ngp-1, nhj-1, nhl-1, nhr-100, nhr-101, nhr-102, nhr-103,
nhr-104, nhr-105, nhr-107, nhr-109, nhr-11, nhr-113, nhr-114, nhr-115, nhr-116, nhr-118, nhr-123, nhr-124, nhr-125, nhr-126, nhr-127, nhr-128, nhr-129, nhr-13, nhr-130, nhr-131, nhr-132, nhr-133, nhr-134, nhr-141, nhr-144,
nhr-145, nhr-146, nhr-148, nhr-149, nhr-15, nhr-150, nhr-152, nhr-153, nhr-154, nhr-155, nhr-156, nhr-157, nhr-158, nhr-159, nhr-16, nhr-164, nhr-17, nhr-171, nhr-172, nhr-174, nhr-18, nhr-180, nhr-184, nhr-185, nhr-189,
nhr-19, nhr-193, nhr-194, nhr-195, nhr-196, nhr-199, nhr-2, nhr-203, nhr-204, nhr-205, nhr-206, nhr-207, nhr-209, nhr-210, nhr-211, nhr-214, nhr-215, nhr-216, nhr-220, nhr-221, nhr-222, nhr-225, nhr-227, nhr-23, nhr-230,
nhr-231, nhr-232, nhr-234, nhr-235, nhr-238, nhr-241, nhr-245, nhr-246, nhr-248, nhr-249, nhr-25, nhr-252, nhr-253, nhr-254, nhr-256, nhr-257, nhr-260, nhr-262, nhr-264, nhr-265, nhr-266, nhr-267, nhr-268, nhr-269, nhr-27,
nhr-270, nhr-272, nhr-274, nhr-275, nhr-28, nhr-283, nhr-285, nhr-288, nhr-290, nhr-291, nhr-3, nhr-31, nhr-35, nhr-37, nhr-39, nhr-44, nhr-45, nhr-46, nhr-52, nhr-53, nhr-54, nhr-56, nhr-57, nhr-58, nhr-60,
nhr-61, nhr-62, nhr-66, nhr-68, nhr-69, nhr-70, nhr-72, nhr-74, nhr-75, nhr-78, nhr-8, nhr-80, nhr-81, nhr-83, nhr-84, nhr-85, nhr-86, nhr-87, nhr-88, nhr-9, nhr-90, nhr-91, nhr-94, nhr-95, nhr-98,
nhx-1, nhx-2, nhx-3, nhx-4, nhx-5, nhx-6, nhx-8, nhx-9, nid-1, nifk-1, nimk-1, nipi-3, nipi-4, nish-1, nit-1, nkat-1, nkat-3, nkb-1, nkb-2, nkcc-1, nlp-10, nlp-101, nlp-11, nlp-14, nlp-15,
nlp-16, nlp-18, nlp-2, nlp-20, nlp-21, nlp-24, nlp-25, nlp-26, nlp-29, nlp-31, nlp-33, nlp-39, nlp-40, nlp-43, nlp-46, nlp-47, nlp-48, nlp-49, nlp-50, nlp-51, nlp-52, nlp-53, nlp-55, nlp-57, nlp-59,
nlp-60, nlp-61, nlp-62, nlp-66, nlp-67, nlp-7, nlp-76, nlp-78, nlp-79, nlp-8, nlp-80, nlp-82, nlp-9, nlp-90, nlp-91, nlp-99, nlr-1, nlt-1, nmat-1, nmr-2, nmrk-1, nmt-1, nmtn-1, nmur-1, nmur-2,
nmur-3, nmy-1, nnt-1, noah-1, noah-2, nobh-1, noca-1, nog-1, nol-14, nol-16, nol-53, nol-58, nola-3, nonu-1, nos-2, nos-3, nosr-1, npa-1, npax-2, npax-3, npax-4, nphp-2, nphp-4, npl-4.1, npl-4.2,
npp-11, npp-13, npp-15, npp-16, npp-18, npp-19, npp-20, npp-22, npp-23, npp-25, npp-27, npp-5, npp-6, npp-7, npp-8, npr-11, npr-12, npr-14, npr-15, npr-18, npr-19, npr-2, npr-20, npr-21, npr-22,
npr-25, npr-28, npr-3, npr-30, npr-31, npr-32, npr-33, npr-34, npr-36, npr-37, npr-38, npr-4, npr-40, npr-41, npr-42, npr-43, npr-44, npr-45, npr-5, npr-6, npr-7, nprl-2, nprl-3, nra-2, nra-4,
nrde-2, nrde-3, nrf-5, nrf-6, nrfl-1, nrsn-1, nrx-1, nse-1, nse-4, nsf-1, nspa-1, nspa-10, nspa-2, nspa-3, nspa-4, nspa-5, nspa-6, nspa-7, nspa-8, nspb-1, nspb-10, nspb-11, nspb-2, nspb-3, nspb-4,
nspb-5, nspb-6, nspd-1, nspd-10, nspd-2, nspd-5, nspd-9, nspe-2, nspe-4, nspe-5, nspe-6, nspe-8, nspf-2, nspf-3, nspg-1, nspg-13, nspg-14, nspg-3, nspg-4, nspg-5, nspg-7.2, nspg-8, nspg-9, nsph-1.1, nsph-1.2,
nsph-2, nssp-11, nssp-14, nssp-15, nssp-2, nssp-25, nssp-29, nssp-3, nssp-30, nssp-33, nssp-34, nssp-35, nssp-37, nssp-39, nssp-40, nssp-41, nssp-42, nssp-44, nssp-45, nssp-46, nssp-49, nssp-50, nssp-51, nssp-52, nssp-54,
nssp-55, nssp-57, nssp-59, nssp-61, nssp-64, nssp-66, nssp-68, nssp-71, nssp-74, nssp-76, nssp-78, nssp-8, nssp-80, nssp-81, nssp-82, nssp-84, nssp-85, nssp-86, nssp-87, nssp-89, nssp-91, nst-1, nstp-10, nstp-2, nstp-3,
nstp-5, nstp-6, nstp-7, nstp-8, nstp-9, nsun-2, nsy-7, nta-1, nte-2, nth-1, ntl-11, ntl-2.1, ntl-3, ntl-4, ntp-1, nuaf-6, nuc-1, nucb-1, nucl-1, nud-1, nud-2, numr-2, nuo-1, nuo-3, nuo-4,
nuo-5, nurf-1, nxf-1, nxf-2, nxnr-1, nxt-1, nyn-3, oac-10, oac-13, oac-15, oac-16, oac-19, oac-20, oac-22, oac-23, oac-24, oac-25, oac-26, oac-27, oac-28, oac-29, oac-3, oac-31, oac-32, oac-34,
oac-38, oac-4, oac-40, oac-41, oac-42, oac-43, oac-45, oac-48, oac-49, oac-50, oac-51, oac-55, oac-58, oac-59, oac-6, oac-7, oac-8, oac-9, oaz-1, obr-1, obr-3, ocam-1, ocr-1, ocr-2, oct-2,
odd-2, odr-1, odr-2, odr-3, odr-4, odr-7, odr-8, oga-1, ogdh-1, ogr-2, ogt-1, oig-1, oig-2, oig-8, old-1, old-2, oma-2, ooc-3, ooc-5, ops-1, ora-1, orc-1, orc-2, orc-3, orc-4,
osm-10, osm-12, osm-6, osp-1, osr-1, ost-1, osta-3, ostb-1, ostf-4, otpl-2, otpl-3, otpl-8, otub-2, otub-4, oxa-1, oxi-1, oxy-4, pab-2, pabp-2, pac-1, pacl-1, pacs-1, pad-1, pad-2, pafo-1,
pah-1, pak-1, pak-2, pals-10, pals-11, pals-14, pals-17, pals-18, pals-19, pals-20, pals-23, pals-29, pals-33, pals-37, pals-4, pals-5, pals-6, pals-8, pals-9, pam-1, paml-1, paml-2, pamn-1, pan-1, panl-3,
pap-2, pap-3, papl-1, paqr-1, paqr-2, paqr-3, par-1, par-4, parg-1, parg-2, parn-1, pars-2, pas-1, pas-2, pas-4, pas-5, pas-6, pas-7, pash-1, pat-12, pat-2, pat-4, pat-6, pat-9, pax-2,
paxt-1, pbo-5, pbrm-1, pbs-2, pbs-4, pbs-6, pbs-7, pcaf-1, pcca-1, pccb-1, pck-2, pcm-1, pcmd-1, pcp-2, pcp-3, pcp-4, pcp-5, pcs-1, pcyt-1, pcyt-2.2, PDB1.1, pdcd-2, pde-12, pde-2, pde-3,
pde-4, pde-5, pdf-2, pdhk-2, pdi-3, pdk-1, pdr-1, pdxk-1, pef-1, pei-2, peli-1, pelo-1, pen-2, penr-1, pepm-1, pept-2, perm-3, perm-4, perm-5, pes-1, pes-10, pes-2.1, pes-2.2, pes-23, pes-4,
pes-5, pes-8, pes-9, pfas-1, pfd-2, pfd-3, pfd-5, pfkb-1.2, pfn-2, pfs-2, pfut-1, pgap-1, pges-2, pghm-1, pgl-2, pgm-1, pgm-2, pgp-1, pgp-10, pgp-12, pgp-13, pgp-14, pgp-2, pgp-3, pgp-6,
pgp-9, pgrn-1, pgs-1, pha-2, phat-6, phat-8, phb-1, phb-2, phdh-1, phf-14, phf-30, phf-31, phf-32, phf-33, phip-1, phkb-1, pho-10, pho-11, pho-12, pho-13, pho-4, pho-6, pho-7, pho-8, pho-9,
phy-2, phy-3, phyh-1, picc-1, pid-3, pid-4, pie-1, pif-1, piga-1, pigb-1, pigc-1, pigm-1, pigo-1, pigs-1, pigt-1, pigv-1, pigw-1, pik-1, pin-2, pink-1, pinn-1, pipp-4P, pir-2, pis-1, pitp-1,
pitr-1, pitr-2, pitr-4, pitr-5, pitr-6, pkal-1, pkc-1, pkd-2, pkg-2, pkhm-2, plag-15, plc-1, plc-2, pld-1, plk-1, plp-1, plp-2, plpp-1.3, plpr-1, plr-1, plst-1, pmk-1, pmk-2, pmp-2, pmp-3,
pmp-5, pmpl-1, pmr-1, pms-2, pmt-1, pmt-2, pnc-1, pnc-2, pnk-1, pnk-4, pod-1, pola-1, pold-2, pole-1, pole-2, pole-3, pole-4, polg-1, polh-1, polk-1, polq-1, poml-1, poml-3, poml-4, pop-1,
popl-1, popl-4, popl-5, pos-1, pot-1, pot-2, pot-3, ppat-1, ppfr-1, ppfr-2, ppfr-4, pph-4.1, pph-4.2, ppk-2, ppk-3, ppm-1.D, ppm-1.G, ppm-2, pps-1, ppw-1, pqm-1, pqm-96, pqn-10, pqn-11, pqn-15,
pqn-21, pqn-22, pqn-26, pqn-27, pqn-31, pqn-36, pqn-37, pqn-39, pqn-42, pqn-51, pqn-52, pqn-54, pqn-57, pqn-63, pqn-65, pqn-68, pqn-70, pqn-78, pqn-8, pqn-82, pqn-83, pqn-90, pqn-91, pqn-92, pqn-94,
pqn-96, praf-3, prcc-1, prde-1, prdm-14, prdx-2, prdx-3, prdx-6, prel-1, prel-3, prg-1, prhg-1, prk-1, prk-2, prkl-1, prmn-1, prmt-4, prmt-5, prmt-6, prmt-9, pro-2, pro-3, pros-1, prp-17, prp-18,
prp-21, prp-31, prp-38, prp-39, prp-40, prps-1, prx-1, prx-11, prx-12, prx-13, prx-14, prx-2, prx-3, prx-5, prx-6, pry-1, psa-3, psf-1, psf-2, psf-3, psme-4, pssy-2, pst-1, ptc-1, ptc-2,
ptc-3, ptd-2, ptl-1, ptp-1, ptp-3, ptp-4A2, ptp-5.2, ptp-5.3, ptp-8, ptpn-22, ptr-10, ptr-13, ptr-15, ptr-16, ptr-17, ptr-20, ptr-21, ptr-22, ptr-23, ptr-24, ptr-25, ptr-6, ptr-8, ptrg-1, pud-1.1,
pud-1.2, pud-2.1, pud-2.2, pudl-1, puf-11, puf-12, puf-3, puf-5, puf-7, puf-9, pugs-1, pugs-10, pugs-2, pugs-4, pugs-5, pugs-7, pugs-8, pus-1, pvf-1, pwp-1, pxd-1, pxf-1, pxl-1, pxmp-4, pxn-1,
pxn-2, pycr-1, pygl-1, pygo-1, pyk-1, pyp-1, pyt-1, pzf-1, pzls-1, qdpr-1, qns-1, qua-1, qui-1, R01B10.2, R01E6.2, R01H2.7, R01H2.8, R02C2.1, R02D3.8, R02D5.1, R02D5.10, R02D5.3, R02D5.4, R02D5.6, R02D5.9,
R02E12.4, R02E12.5, R02E4.1, R02E4.2, R02E4.3, R02F11.10, R02F11.2, R02F11.3, R02F11.9, R02F2.4, R02F2.7, R02F2.8, R03C1.1, R03D7.15, R03E9.2, R03G5.6, R03H10.1, R03H10.2, R03H10.4, R03H10.5, R03H10.6, R03H10.7, R04A9.3, R04A9.7, R04B3.2,
R04B5.5, R04B5.6, R04E5.7, R04E5.8, R05A10.1, R05A10.3, R05A10.5, R05A10.8, R05C11.2, R05D11.9, R05D3.12, R05D3.5, R05D3.9, R05D7.1, R05D7.7, R05F9.7, R05G6.1, R05G6.11, R05G6.12, R05G9.1, R05G9R.1, R05H10.1, R05H10.3, R05H5.3, R05H5.4,
R05H5.7, R06A10.1, R06A10.3, R06A10.4, R06A10.5, R06B10.2, R06B10.7, R06B9.5, R06C1.4, R06C1.6, R06C7.2, R06F6.8, R07A4.3, R07A4.4, R07B1.11, R07B1.5, R07B1.6, R07B1.7, R07B1.9, R07B7.10, R07B7.2, R07B7.9, R07C12.1, R07C12.2, R07C3.3,
R07E3.1, R07E3.4, R07E3.6, R07E3.7, R07E4.3, R07E4.5, R07E5.15, R07E5.4, R07E5.5, R07G3.7, R07G3.8, R07H5.11, R08A2.5, R08A2.9, R08C7.5, R08D7.4, R08E3.2, R08E3.3, R08F11.1, R08F11.4, R08F11.7, R09A1.3, R09A8.1, R09A8.2, R09A8.5,
R09B5.11, R09D1.12, R09D1.14, R09E10.10, R09E10.2, R09E10.5, R09E10.6, R09E10.8, R09E12.9, R09F10.1, R09F10.3, R09F10.8, R09H10.2, R09H10.6, R09H10.7, R09H3.2, R102.10, R102.11, R102.4, R102.6, R102.8, R105.1, R106.1, R106.5, R10D12.13,
R10D12.7, R10E11.5, R10E11.6, R10E11.9, R10E12.2, R10E4.11, R10E4.6, R10E4.9, R10E8.1, R10E8.3, R10E8.6, R10E8.8, R10E9.3, R10F2.4, R10F2.6, R11.4, R119.5, R11A5.3, R11A5.6, R11A8.1, R11D1.13, R11D1.2, R11D1.4, R11E3.2, R11F4.1,
R11F4.2, R11F4.3, R11G1.1, R11G1.2, R11G1.7, R11G10.3, R11G10.4, R11G11.3, R11H6.4, R11H6.5, R12A1.3, R12B2.2, R12B2.7, R12B2.8, R12C12.4, R12C12.6, R12C12.7, R12C12.8, R12E2.13, R12E2.6, R12E2.7, R12E2.8, R12H7.4, R13A1.1, R13A1.3,
R13A1.7, R13A5.11, R13A5.15, R13A5.7, R13D11.10, R13D11.11, R13D11.3, R13H4.6, R13H4.7, R13H7.2, R13H9.6, R144.10, R144.11, R144.19, R148.3, R148.4, R148.5, R148.7, R151.4, R151.8, R155.3, R155.4, R160.3, R160.5, R160.6,
R166.2, R193.1, R52.4, R52.6, R53.8, R74.2, R74.7, R74.8, rab-1, rab-10, rab-11.1, rab-11.2, rab-14, rab-18, rab-28, rab-3, rab-30, rab-33, rab-35, rab-37, rab-39, rab-6.2, rab-7, rab-8, rabi-1,
rabn-5, rabr-2, rabr-3, rabr-4, rack-1, rad-50, rad-51, rad-54.L, rad-54.L2, rae-1, raga-1, ral-1, ram-2, ram-5, ran-1, ran-4, ran-5, rap-2, ras-1, rba-1, rbbp-5, rbd-1, rbf-1, rbg-1, rbg-2,
rbg-3, rbm-22, rbm-26, rbm-3.2, rbm-39, rbm-42, rbm-7, rbx-2, rcat-1, rcor-1, rcq-5, rcs-1, rde-10, rde-2, rde-4, rdl-1, rec-1, rec-8, ref-2, rege-1, rei-1, rei-2, rep-1, repo-1, reps-1,
rer-1, rev-1, rev-3, rfc-1, rfc-3, rfc-4, rfgp-2, rfip-1, rfip-2, rfk-1, rfl-1, rft-2, rga-1, rga-4, rga-5, rgl-1, rgr-1, rgs-10, rgs-11, rgs-2, rgs-3, rgs-8.1, rgs-8.2, rgs-9, rhi-1,
rhr-1, rhr-2, rib-2, ribo-1, ric-7, rict-1, rig-1, rig-5, rike-1, ril-1, ril-2, rilp-1, rimb-1, riok-2, riok-3, rip-1, rips-1, rlbp-1, rle-1, rmd-1, rme-1, rme-2, rme-4, rme-8, rmh-2,
rmif-2, rml-4, rnf-113, rnf-121, rnf-126, rnh-1.0, rnh-1.1, rnh-1.2, rnp-1, rnp-3, rnp-4, rnp-5, rnp-6, rnp-8, rnp-9, rnr-1, rnr-2, rnst-2, rnt-1, rol-1, rol-6, rol-8, rom-1, rom-2, rom-3,
rom-4, romo-1, rop-1, rpa-1, rpa-2, rpa-3, rpa-4, rpac-19, rpb-10, rpb-6, rpb-7, rpb-8, rpb-9, rpc-11, rpc-2, rpc-25, rpi-1, rpl-10L, rpl-12, rpl-13, rpl-14, rpl-15, rpl-22, rpl-23A.1, rpl-23A.2,
rpl-24, rpl-26, rpl-27, rpl-27A, rpl-28, rpl-30, rpl-34, rpl-35, rpl-35A, rpl-36A, rpl-37.1, rpl-37.2, rpl-37A, rpl-39, rpl-5, rpl-6, rplp-2.2, rpn-10, rpn-12, rpn-13, rpn-2, rpn-3, rpn-6.1, rpn-6.2, rpn-8,
rpoa-12, rps-11, rps-12, rps-13, rps-15, rps-15A, rps-16, rps-23, rps-24, rps-25, rps-27A, rps-3, rps-3A, rps-4, rps-8, rps-9, rpsa-1, rpt-2, rpt-4, rrc-1, rrf-2, rrf-3, rrp-8, rsa-1, rsa-2,
rsd-2, rsd-3, rsd-6, rskd-1, rskn-2, rsl-24D1, rsp-1, rsp-2, rsp-3, rsp-5, rsp-6, rsp-7, rsp-8, rsr-2, rtcb-1, rtel-1, rtkn-1, ruvb-1, ruvb-2, sacm-1L, sad-1, sago-1, sago-2, sam-10, samp-1,
sams-1, sams-3, sams-4, sams-5, samt-1, san-1, sand-1, sao-1, sap-140, sap-49, saps-1, sars-1, sars-2, sart-3, sas-1, sas-4, sas-5, sas-7, sav-1, sax-1, sax-3, sax-7, sca-1, scav-2, scav-4,
scav-5, scav-6, scbp-2, scc-2, scc-3, scd-1, scd-2, scl-1, scl-10, scl-14, scl-15, scl-18, scl-19, scl-2, scl-20, scl-23, scl-26, scl-27, scl-3, scl-6, scly-1, scm-1, scp-1, scpl-1, scpl-3,
scpr-1, scrm-1, scrm-2, scrm-5, scrm-6, scrm-7, scrt-1, scvp-1, sdc-1, sdc-2, sde-2, sdhb-1, sdhd-1, sdpn-1, sds-22, sdz-10, sdz-11, sdz-12, sdz-15, sdz-16, sdz-19, sdz-20, sdz-24, sdz-26, sdz-28,
sdz-3, sdz-31, sdz-34, sdz-36, sdz-38, sdz-4, sdz-5, sdz-7, sdz-8, sea-1, seb-2, seb-3, sec-11, sec-12, sec-15, sec-20, sec-22, sec-23, sec-24.1, sec-24.2, sec-3, sec-31, sec-61.B, sec-61.G, sec-8,
sedl-1, sek-1, sel-12, sel-13, sel-15, sel-2, sel-5, sel-7, sel-9, selt-1.2, sem-5, semi-1, semo-1, sep-1, sepa-1, ser-1, ser-2, ser-4, ser-5, ser-6, ser-7, serp-1.1, sesn-1, set-1, set-12,
set-13, set-17, set-19, set-20, set-23, set-24, set-26, set-28, set-30, set-31, set-32, set-4, set-9, seu-1, sex-1, sftb-2, sftb-6, sftd-3, sfxn-1.1, sfxn-1.2, sfxn-1.5, sfxn-2, sfxn-5, sgca-1, sgcb-1,
sgk-1, sgo-1, shc-1, shc-3, shk-1, shl-1, shn-1, shpk-1, shw-3, sid-3, sig-7, sike-1, simr-1, sip-1, sipa-1, sir-2.2, ska-1, ska-3, skat-1, skih-2, skn-1, skpo-1, skpo-2, skpt-1, skr-1,
skr-10, skr-12, skr-14, skr-15, skr-2, skr-20, skr-21, skr-3, skr-7, skr-8, skr-9, slc-17.1, slc-17.3, slc-17.4, slc-17.5, slc-17.8, slc-17.9, slc-25A18.2, slc-25A21, slc-25A26, slc-25A29, slc-25A37, slc-25A42, slc-28.2, slc-30A9,
slc-36.2, slc-36.3, slc-36.5, slc-46A, slc-5A12, slc-9B.2, slcf-1, slcr-46.1, slcr-46.3, sld-5, slfl-3, slfl-4, sli-1, slmp-1, slr-2, slrp-1, sluh-7, slx-1, sly-1, sma-1, sma-10, sma-4, sma-5, smap-1, smc-3,
smc-4, smcl-1, smd-1, smex-1, smex-2, smf-2, smf-3, smg-1, smg-2, smg-5, smg-6, smg-7, smg-8, smgl-2, smim-14, smk-1, smn-1, smo-1, smoc-1, smp-1, smr-1, smrc-1, sms-5, smu-2, smut-1,
smvt-1, smz-1, smz-2, sna-3, snai-1, snap-1, snap-29, snb-1, snb-2, snet-1, snf-1, snf-11, snf-2, snf-3, snf-5, snf-6, snf-7, snf-8, snf-9, snn-1, snpc-1.1, snpc-1.2, snpc-1.3, snpc-1.4, snpc-3.1,
snpn-1, snr-1, snr-3, snr-5, snr-6, snrp-3, snrp-40.1, snrp-40.2, snt-2, snt-3, snt-5, snt-6, snx-1, snx-14, snx-17, snx-27, snx-3, soc-3, sod-1, sod-2, sod-3, sod-5, sodh-2, sol-1, sol-2,
sop-2, sop-3, sor-3, sorb-1, sos-1, sosi-1, sox-2, sox-3, spat-1, spat-2, spc-2, spch-1, spd-2, spd-3, spd-5, spdl-1, spe-10, spe-11, spe-17, spe-18, spe-21, spe-27, spe-29, spe-36, spe-38,
spe-4, spe-40, spe-44, spe-45, spe-48, spe-49, spe-54, spe-55, spe-57, spe-58, spe-9, spex-1, spex-2, spex-3, spg-20, spg-7, spgt-1, sphk-1, spia-1, spig-1, spig-10, spig-11, spig-15, spig-5, spig-6,
spig-9, spin-1, spin-3, spin-4, spl-2, spl-3, spo-11, spon-1, spp-12, spp-14, spp-15, spp-16, spp-18, spp-19, spp-2, spp-20, spp-21, spp-29, spp-30, spp-31, spp-5, spp-6, spp-9, spr-2, spr-5,
sprp-4, sprr-1, sprr-2, spsb-2, spsp-1, spt-16, spt-5, sptf-3, sptl-1, sptl-3, spv-1, sql-1, sqr-1, sqst-4, sqt-1, sqt-2, sqt-3, sqv-1, sqv-5, sqv-6, sqv-7, sqv-8, sra-10, sra-11, sra-12,
sra-23, sra-27, sra-28, sra-30, sra-33, sra-36, sra-37, sra-38, sra-39, sra-4, sra-7, sra-9, srab-1, srab-10, srab-13, srab-17, srab-2, srab-20, srab-21, srab-23, srab-24, srab-25, srab-4, srab-6, srab-7,
srab-8, srb-12, srb-15, srb-18, srb-19, srb-3, srb-6, srb-8, srbc-1, srbc-10, srbc-12, srbc-13, srbc-14, srbc-16, srbc-17, srbc-2, srbc-23, srbc-24, srbc-25, srbc-27, srbc-33, srbc-34, srbc-43, srbc-45, srbc-48,
srbc-49, srbc-5, srbc-50, srbc-51, srbc-55, srbc-57, srbc-59, srbc-6, srbc-60, srbc-62, srbc-64, srbc-65, srbc-66, srbc-67, srbc-68, srbc-7, srbc-75, srbc-77, srbc-81, srbc-82, srbc-83, srbc-9, src-1, src-2, srd-1,
srd-10, srd-13, srd-15, srd-16, srd-17, srd-18, srd-19, srd-20, srd-23, srd-28, srd-3, srd-30, srd-31, srd-32, srd-34, srd-35, srd-38, srd-39, srd-40, srd-41, srd-43, srd-44, srd-45, srd-46, srd-49,
srd-5, srd-50, srd-54, srd-55, srd-56, srd-58, srd-59, srd-60, srd-61, srd-67, srd-71, srd-72, srd-73, srd-74, srd-75, srd-9, srdf-3, srdh-1, sre-1, sre-11, sre-16, sre-2, sre-20, sre-21, sre-22,
sre-24, sre-27, sre-3, sre-30, sre-34, sre-38, sre-39, sre-41, sre-42, sre-43, sre-44, sre-46, sre-49, sre-50, sre-52, sre-54, sre-56, sre-6, srf-2, srf-5, srfb-1, srg-1, srg-11, srg-13, srg-14,
srg-16, srg-17, srg-19, srg-21, srg-25, srg-26, srg-28, srg-3, srg-31, srg-32, srg-37, srg-39, srg-42, srg-45, srg-46, srg-47, srg-50, srg-53, srg-54, srg-55, srg-58, srg-59, srg-60, srg-62, srg-65,
srg-67, srg-68, srg-69, srg-7, srh-1, srh-10, srh-102, srh-104, srh-105, srh-109, srh-11, srh-111, srh-112, srh-115, srh-118, srh-119, srh-120, srh-122, srh-123, srh-127, srh-129, srh-130, srh-132, srh-134, srh-137,
srh-138, srh-139, srh-140, srh-142, srh-145, srh-148, srh-15, srh-159, srh-166, srh-167, srh-169, srh-170, srh-171, srh-177, srh-178, srh-179, srh-180, srh-183, srh-185, srh-186, srh-19, srh-190, srh-192, srh-193, srh-194,
srh-199, srh-201, srh-207, srh-209, srh-21, srh-210, srh-211, srh-214, srh-215, srh-216, srh-217, srh-218, srh-22, srh-23, srh-231, srh-234, srh-237, srh-239, srh-240, srh-241, srh-243, srh-244, srh-247, srh-248, srh-25,
srh-250, srh-252, srh-258, srh-261, srh-265, srh-266, srh-268, srh-269, srh-27, srh-270, srh-271, srh-272, srh-275, srh-277, srh-279, srh-28, srh-281, srh-282, srh-284, srh-286, srh-287, srh-288, srh-289, srh-290, srh-291,
srh-292, srh-296, srh-297, srh-299, srh-3, srh-303, srh-304, srh-31, srh-33, srh-37, srh-38, srh-39, srh-4, srh-40, srh-41, srh-42, srh-45, srh-48, srh-49, srh-5, srh-50, srh-52, srh-55, srh-56, srh-59,
srh-60, srh-69, srh-70, srh-72, srh-74, srh-75, srh-77, srh-78, srh-79, srh-8, srh-80, srh-82, srh-83, srh-87, srh-88, srh-89, srh-92, srh-95, sri-1, sri-10, sri-11, sri-16, sri-19, sri-2, sri-21,
sri-27, sri-29, sri-36, sri-40, sri-42, sri-45, sri-47, sri-53, sri-57, sri-60, sri-63, sri-67, sri-69, sri-7, sri-71, sri-77, sri-78, sri-9, srj-1, srj-10, srj-14, srj-18, srj-19, srj-20, srj-22,
srj-23, srj-24, srj-29, srj-37, srj-39, srj-4, srj-44, srj-5, srj-50, srj-53, srj-54, srj-6, srj-7, srj-8, srlf-10, srlf-11, srlf-12, srlf-13, srlf-14, srlf-15, srlf-16, srlf-17, srlf-18, srlf-26, srlf-3,
srlf-33, srlf-35, srlf-37, srlf-5, srlf-6, srlf-9, srm-1, srm-4, srm-5, srm-6, srn-1, sro-1, srp-3, srp-6, srpa-72, srr-1, srr-2, srr-5, srr-6, srr-8, srr-9, srrt-1, srsx-1, srsx-11, srsx-12,
srsx-13, srsx-14, srsx-15, srsx-16, srsx-17, srsx-18, srsx-19, srsx-21, srsx-22, srsx-24, srsx-25, srsx-26, srsx-27, srsx-28, srsx-29, srsx-30, srsx-32, srsx-33, srsx-35, srsx-5, srsx-7, srt-11, srt-14, srt-15, srt-20,
srt-22, srt-25, srt-26, srt-28, srt-29, srt-3, srt-30, srt-34, srt-38, srt-4, srt-40, srt-41, srt-42, srt-44, srt-47, srt-5, srt-50, srt-53, srt-54, srt-56, srt-6, srt-61, srt-62, srt-63, srt-64,
srt-65, srt-68, srt-7, srt-72, srt-73, srt-8, srt-9, srtx-1, sru-11, sru-12, sru-13, sru-15, sru-18, sru-19, sru-21, sru-24, sru-26, sru-29, sru-3, sru-33, sru-35, sru-37, sru-39, sru-40, sru-42,
sru-45, sru-9, srv-1, srv-11, srv-12, srv-13, srv-15, srv-17, srv-19, srv-2, srv-22, srv-24, srv-25, srv-26, srv-27, srv-28, srv-29, srv-3, srv-34, srv-4, srv-6, srv-7, srv-8, srv-9, srw-10,
srw-100, srw-102, srw-103, srw-108, srw-112, srw-115, srw-117, srw-119, srw-120, srw-122, srw-123, srw-127, srw-129, srw-13, srw-130, srw-132, srw-134, srw-136, srw-137, srw-138, srw-140, srw-142, srw-144, srw-145, srw-15,
srw-16, srw-17, srw-19, srw-20, srw-21, srw-22, srw-23, srw-26, srw-29, srw-30, srw-31, srw-32, srw-34, srw-35, srw-36, srw-40, srw-42, srw-47, srw-51, srw-57, srw-60, srw-62, srw-63, srw-7, srw-72,
srw-73, srw-76, srw-77, srw-8, srw-82, srw-83, srw-84, srw-87, srw-88, srw-89, srw-91, srw-95, srw-96, srw-97, srw-99, srx-101, srx-102, srx-105, srx-108, srx-110, srx-111, srx-112, srx-113, srx-114, srx-115,
srx-117, srx-118, srx-119, srx-12, srx-125, srx-128, srx-13, srx-130, srx-131, srx-133, srx-135, srx-136, srx-14, srx-22, srx-24, srx-26, srx-28, srx-3, srx-32, srx-33, srx-36, srx-38, srx-41, srx-42, srx-43,
srx-45, srx-46, srx-47, srx-48, srx-5, srx-50, srx-51, srx-54, srx-55, srx-59, srx-60, srx-63, srx-64, srx-65, srx-67, srx-7, srx-73, srx-74, srx-76, srx-8, srx-80, srx-82, srx-84, srx-85, srx-86,
srx-87, srx-88, srx-89, srx-9, srx-92, srx-93, srx-95, srx-96, srx-98, srxa-11, srxa-14, srxa-16, srxa-18, srxa-19, srxa-4, srxa-5, srxa-7, srxa-8, srz-1, srz-100, srz-102, srz-103, srz-104, srz-105, srz-11,
srz-13, srz-14, srz-16, srz-18, srz-19, srz-20, srz-29, srz-3, srz-32, srz-37, srz-38, srz-4, srz-54, srz-56, srz-58, srz-6, srz-62, srz-64, srz-66, srz-67, srz-70, srz-72, srz-75, srz-76, srz-78,
srz-79, srz-82, srz-85, srz-94, srz-95, srz-96, srz-97, srz-99, ssb-1, sshk-1, ssna-1, ssp-28, ssp-31, ssp-32, ssp-33, ssp-35, ssp-36, ssp-37, ssq-2, ssq-3, ssq-4, sss-1, sssh-1, sst-20, ssu-1,
ssup-72, sta-1, stau-1, stc-1, stdh-1, stdh-2, stdh-3, sth-1, stha-3, stim-1, stl-1, stn-2, sto-2, sto-3, sto-6, str-109, str-111, str-115, str-116, str-119, str-124, str-125, str-129, str-13, str-134,
str-136, str-139, str-141, str-143, str-148, str-149, str-15, str-150, str-151, str-155, str-16, str-162, str-164, str-166, str-172, str-173, str-174, str-175, str-178, str-181, str-182, str-183, str-185, str-19, str-193,
str-196, str-199, str-20, str-204, str-205, str-206, str-207, str-209, str-211, str-214, str-220, str-221, str-222, str-223, str-224, str-225, str-226, str-229, str-23, str-231, str-233, str-236, str-243, str-245, str-246
